# cell projection

Organism: Mus musculus
Source: miEAA, miRPathDB GO Cellular component mature

microRNAs (9):
- mmu-miR-208a-3p
- mmu-miR-653-5p
- mmu-miR-27a-5p
- mmu-miR-7650-3p
- mmu-miR-208b-3p
- mmu-miR-1224-5p
- mmu-miR-1191b-3p
- mmu-miR-3080-3p
- mmu-miR-3964
